Disease: Noonan syndrome 1
Species: Xenopus tropicalis
Database: Alliance of Genome Resources disease annotations
Description: A Noonan syndrome that has material basis in the PTPN11 gene on chromosome 12q24.
Identifier: DOID:0060578
Synonyms: Noonan syndrome type 1; NS1
Parent terms: is a autosomal dominant disease; is a Noonan syndrome
Evidence codes: IEA electronic annotation

Associated genes (4):
- ptpn11 (protein tyrosine phosphatase, non-receptor type 11): implicated via orthology, IEA based on PTPN11 (Hsa), Ptpn11 (Mmu), csw (Dme)
- LOC100486059 (uncharacterized LOC100486059): implicated via orthology, IEA based on csw (Dme)
- ptpn11b (protein tyrosine phosphatase, non-receptor type 11, b): implicated via orthology, IEA based on csw (Dme)
- ptpn6 (protein tyrosine phosphatase non-receptor type 6): implicated via orthology, IEA based on csw (Dme)
